Relations of Homo sapiens KCNE2 in MSigDB transcription factor motif sets, through Pathway Commons

KCNE2 has its expression controlled by TEAD1.